Organism: Homo sapiens
Source: Harmonizome dataset GeneRIF Biological Term Annotations
Set type: biological term
Association: gene-biological term associations from literature-supported statements describing functions of genes
Measurement: association by literature curation

Genes (10):
- CRADD (CARD and death domain containing adaptor protein)
- GRB2 (growth factor receptor bound protein 2)
- HLA-G (major histocompatibility complex, class I, G)
- LILRB2 (leukocyte immunoglobulin like receptor B2)
- MAD2L2 (mitotic arrest deficient 2 like 2)
- PDE12 (phosphodiesterase 12)
- PTK2 (protein tyrosine kinase 2)
- REV1 (REV1 DNA directed polymerase)
- REV3L (REV3 like, DNA directed polymerase zeta catalytic subunit)
- RPL10 (ribosomal protein L10)

Gene set: p3121
